Transcription factor: RARA (retinoic acid receptor alpha) (part 4 of 4)
Species: Homo sapiens
Database: TFLink, small- and large-scale evidence

Targets, continued:
SKA1, SKA2, SKA3, SKAP2, SKI, SKIC2, SKIC3, SKIC8, SKIDA1, SKIL, SKOR1, SKP1, SKP2, SLA, SLA2, SLAIN1, SLAIN2, SLAMF1, SLBP, SLC10A2, SLC10A3, SLC10A7, SLC11A2, SLC12A1, SLC12A2,
SLC12A4, SLC12A5, SLC12A6, SLC12A7, SLC12A8, SLC12A9, SLC13A2, SLC13A3, SLC13A5, SLC14A2, SLC15A3, SLC15A4, SLC16A1, SLC16A10, SLC16A13, SLC16A3, SLC16A5, SLC16A6, SLC16A7, SLC16A9, SLC17A1, SLC17A2, SLC17A5, SLC17A6, SLC17A7,
SLC17A9, SLC18B1, SLC19A1, SLC19A2, SLC19A3, SLC1A1, SLC1A2, SLC1A3, SLC1A4, SLC1A5, SLC1A6, SLC1A7, SLC20A1, SLC20A2, SLC22A10, SLC22A11, SLC22A15, SLC22A16, SLC22A2, SLC22A23, SLC22A31, SLC22A4, SLC22A5, SLC22A6, SLC22A7,
SLC22A8, SLC22A9, SLC23A1, SLC23A2, SLC24A1, SLC24A4, SLC25A1, SLC25A10, SLC25A11, SLC25A12, SLC25A13, SLC25A14, SLC25A15, SLC25A16, SLC25A17, SLC25A18, SLC25A19, SLC25A2, SLC25A20, SLC25A22, SLC25A23, SLC25A24, SLC25A25, SLC25A26, SLC25A28,
SLC25A29, SLC25A3, SLC25A30, SLC25A32, SLC25A33, SLC25A34, SLC25A35, SLC25A36, SLC25A37, SLC25A38, SLC25A39, SLC25A4, SLC25A40, SLC25A42, SLC25A43, SLC25A44, SLC25A45, SLC25A46, SLC25A47, SLC25A48, SLC25A5, SLC25A51, SLC25A52, SLC25A53, SLC25A6,
SLC26A1, SLC26A10P, SLC26A11, SLC26A2, SLC26A5, SLC26A6, SLC26A8, SLC26A9, SLC27A1, SLC27A2, SLC27A3, SLC27A4, SLC27A5, SLC28A1, SLC29A1, SLC29A2, SLC29A3, SLC29A4, SLC2A1, SLC2A10, SLC2A11, SLC2A12, SLC2A13, SLC2A14, SLC2A2,
SLC2A4, SLC2A4RG, SLC2A5, SLC2A6, SLC2A8, SLC2A9, SLC30A1, SLC30A10, SLC30A2, SLC30A3, SLC30A4, SLC30A5, SLC30A6, SLC30A7, SLC30A9, SLC31A1, SLC31A2, SLC33A1, SLC33A2, SLC34A1, SLC34A3, SLC35A1, SLC35A2, SLC35A3, SLC35A4,
SLC35A5, SLC35B1, SLC35B2, SLC35B3, SLC35B4, SLC35C1, SLC35D1, SLC35D2, SLC35D4, SLC35E1, SLC35E2A, SLC35E2B, SLC35E3, SLC35E4, SLC35F2, SLC35F3, SLC35F5, SLC35F6, SLC35G1, SLC35G2, SLC35G6, SLC35H1, SLC36A1, SLC36A4, SLC37A1,
SLC37A2, SLC37A3, SLC38A1, SLC38A10, SLC38A12, SLC38A2, SLC38A4, SLC38A6, SLC38A9, SLC39A1, SLC39A10, SLC39A11, SLC39A13, SLC39A14, SLC39A3, SLC39A4, SLC39A6, SLC39A7, SLC39A8, SLC39A9, SLC3A1, SLC3A2, SLC40A1, SLC41A1, SLC41A2,
SLC41A3, SLC43A1, SLC43A2, SLC43A3, SLC44A1, SLC44A2, SLC44A3, SLC44A4, SLC45A3, SLC45A4, SLC46A1, SLC46A2, SLC48A1, SLC49A3, SLC49A4, SLC4A11, SLC4A1AP, SLC4A2, SLC4A3, SLC4A7, SLC4A8, SLC50A1, SLC51A, SLC51B, SLC52A2,
SLC52A3, SLC5A2, SLC5A3, SLC5A5, SLC5A6, SLC5A9, SLC60A1, SLC60A2, SLC61A1, SLC66A1, SLC66A2, SLC66A3, SLC67A1, SLC67A2, SLC68A1, SLC6A12, SLC6A13, SLC6A16, SLC6A3, SLC6A6, SLC6A8, SLC6A9, SLC71A1, SLC71A2, SLC71A3P,
SLC75A1, SLC7A1, SLC7A11, SLC7A2, SLC7A5, SLC7A6, SLC7A6OS, SLC7A7, SLC7A8, SLC7A9, SLC8A1, SLC8A2, SLC8B1, SLC9A1, SLC9A2, SLC9A3, SLC9A5, SLC9A6, SLC9A7, SLC9A8, SLC9B1, SLC9B2, SLC9D1, SLCO1B7, SLCO2A1,
SLCO2B1, SLCO3A1, SLCO4A1, SLCO4C1, SLCO5A1, SLF1, SLF2, SLFN11, SLFN12, SLFN12L, SLFN13, SLFN5, SLIRP, SLIRP-OT1, SLIT2, SLIT3, SLITRK2, SLITRK5, SLK, SLMAP, SLTM, SLU7, SLURP1, SLX4, SLX4IP,
SLX9, SMAD1, SMAD2, SMAD3, SMAD4, SMAD5, SMAD6, SMAD7, SMAGP, SMAP1, SMAP2, SMARCA1, SMARCA2, SMARCA4, SMARCA5, SMARCAD1, SMARCAL1, SMARCB1, SMARCC1, SMARCC2, SMARCD1, SMARCD2, SMARCD3, SMARCE1, SMC1A,
SMC1B, SMC2, SMC3, SMC4, SMC5, SMC6, SMCHD1, SMCO4, SMCR8, SMDT1, SMG1, SMG5, SMG6, SMG7, SMG8, SMG9, SMIM1, SMIM10, SMIM10L1, SMIM10L2A, SMIM10L2B, SMIM12, SMIM13, SMIM14, SMIM15,
SMIM19, SMIM20, SMIM22, SMIM24, SMIM26, SMIM29, SMIM30, SMIM32, SMIM35, SMIM43, SMIM5, SMIM7, SMIM8, SMKR1, SMLR1, SMNDC1, SMO, SMOC1, SMOX, SMPD1, SMPD2, SMPD3, SMPD4, SMPDL3A, SMS,
SMTN, SMTNL2, SMU1, SMUG1, SMURF1, SMURF2, SMYD2, SMYD3, SMYD4, SMYD5, SNAI1, SNAI2, SNAI3, SNAP23, SNAP29, SNAP47, SNAP91, SNAPC1, SNAPC2, SNAPC3, SNAPC4, SNAPC5, SNAPIN, SNCB, SNCG,
SND1, SNED1, SNF8, SNIP1, SNN, SNORC, SNRK, SNRNP200, SNRNP25, SNRNP27, SNRNP35, SNRNP40, SNRNP48, SNRNP70, SNRPA, SNRPA1, SNRPB, SNRPB2, SNRPC, SNRPD1, SNRPD2, SNRPD3, SNRPE, SNRPF, SNRPG,
SNRPN, SNTA1, SNTB1, SNTB2, SNTG1, SNTG2, SNU13, SNUPN, SNURF, SNW1, SNX1, SNX10, SNX11, SNX12, SNX13, SNX14, SNX15, SNX16, SNX17, SNX18, SNX19, SNX2, SNX20, SNX21, SNX24,
SNX25, SNX27, SNX29, SNX3, SNX30, SNX31, SNX32, SNX33, SNX4, SNX5, SNX6, SNX7, SNX8, SNX9, SOAT1, SOAT2, SOBP, SOCS1, SOCS2, SOCS3, SOCS4, SOCS5, SOCS6, SOCS7, SOD1,
SOD2, SOHLH1, SOHLH2, SON, SORBS1, SORBS2, SORBS3, SORD, SORL1, SORT1, SOS1, SOS2, SOWAHB, SOWAHC, SOWAHD, SOX1, SOX12, SOX13, SOX14, SOX18, SOX30, SOX6, SOX7, SOX8, SOX9,
SP1, SP100, SP140L, SP2, SP3, SP4, SP5, SP6, SP7, SPA17, SPACA5, SPACA6, SPACA9, SPACDR, SPAG1, SPAG16, SPAG4, SPAG5, SPAG6, SPAG7, SPAG8, SPAG9, SPARC, SPART, SPAST,
SPATA1, SPATA12, SPATA13, SPATA17, SPATA2, SPATA20, SPATA22, SPATA24, SPATA2L, SPATA31G1, SPATA32, SPATA33, SPATA4, SPATA6, SPATA6L, SPATA7, SPATC1, SPATC1L, SPATS1, SPATS2, SPATS2L, SPC24, SPC25, SPCS1, SPCS2,
SPCS3, SPDL1, SPDYA, SPECC1, SPECC1L, SPEF1, SPEF2, SPEG, SPEM3, SPEN, SPESP1, SPG11, SPG21, SPG7, SPHK1, SPHK2, SPHKAP, SPI1, SPIB, SPICE1, SPIDR, SPIN1, SPIN2B, SPIN4, SPINDOC,
SPINT1, SPINT2, SPIRE1, SPIRE2, SPMIP10, SPMIP2, SPMIP4, SPMIP6, SPN, SPNS1, SPNS2, SPNS3, SPOCD1, SPOCK1, SPOCK2, SPOCK3, SPON2, SPOP, SPOPL, SPOUT1, SPP1, SPPL2A, SPPL2B, SPPL3, SPR,
SPRED1, SPRED2, SPRED3, SPRING, SPRR2A, SPRTN, SPRY1, SPRY2, SPRY4, SPRYD3, SPRYD4, SPRYD7, SPSB1, SPSB2, SPSB3, SPSB4, SPTAN1, SPTB, SPTBN1, SPTBN2, SPTBN4, SPTBN5, SPTLC1, SPTLC2, SPTSSA,
SPTY2D1, SPX, SQLE, SQOR, SQSTM1, SRA1, SRARP, SRBD1, SRC, SRCAP, SRCIN1, SRD5A1, SRD5A3, SREBF1, SREBF2, SREK1, SREK1IP1, SRF, SRFBP1, SRGAP1, SRGAP2, SRGAP2B, SRGAP2C, SRGAP3, SRGN,
SRI, SRM, SRP14, SRP19, SRP54, SRP68, SRP72, SRP9, SRPK1, SRPK2, SRPRA, SRPRB, SRR, SRRD, SRRM1, SRRM2, SRRM3, SRRM5, SRRT, SRSF1, SRSF10, SRSF11, SRSF12, SRSF2, SRSF3,
SRSF4, SRSF5, SRSF6, SRSF7, SRSF8, SRSF9, SRXN1, SS18, SS18L1, SS18L2, SSB, SSBP1, SSBP2, SSBP3, SSBP4, SSC4D, SSC5D, SSH1, SSH2, SSH3, SSNA1, SSPN, SSPOP, SSR1, SSR3,
SSR4, SSRP1, SST, SSTR3, SSTR5, SSU72, SSUH2, SSX2IP, ST13, ST14, ST18, ST20, ST3GAL1, ST3GAL2, ST3GAL3, ST3GAL4, ST3GAL5, ST3GAL6, ST6GAL1, ST6GALNAC2, ST6GALNAC3, ST6GALNAC4, ST6GALNAC5, ST6GALNAC6, ST7,
ST7L, ST8SIA1, ST8SIA4, ST8SIA6, STAB1, STAB2, STAC, STAC3, STAG1, STAG2, STAG3, STAM, STAM2, STAMBP, STAMBPL1, STAP2, STAR, STARD10, STARD3, STARD3NL, STARD4, STARD5, STARD6, STARD7, STARD8,
STARD9, STAT1, STAT2, STAT3, STAT4, STAT5A, STAT5B, STAT6, STAU1, STAU2, STBD1, STC1, STC2, STEAP1, STEAP2, STEAP3, STEAP4, STEEP1, STIL, STIM1, STIM2, STIMATE, STIMATE-MUSTN1, STING1, STIP1,
STK10, STK11, STK11IP, STK16, STK17A, STK17B, STK24, STK25, STK26, STK3, STK31, STK32B, STK32C, STK33, STK35, STK36, STK38, STK38L, STK4, STK40, STKLD1, STMN1, STMN3, STMP1, STN1,
STOM, STOML1, STOML2, STON2, STOX1, STOX2, STPG1, STPG2, STPG3, STPG4, STRA6, STRA8, STRADA, STRADB, STRAP, STRBP, STRIP1, STRIP2, STRN, STRN3, STRN4, STT3A, STT3B, STUB1, STUM,
STX10, STX11, STX12, STX16, STX16-NPEPL1, STX17, STX18, STX1A, STX3, STX4, STX5, STX6, STX7, STX8, STXBP1, STXBP2, STXBP3, STXBP4, STXBP5, STXBP5L, STYK1, STYX, STYXL1, STYXL2, SUB1,
SUCLA2, SUCLG1, SUCLG2, SUCNR1, SUCO, SUDS3, SUFU, SUGCT, SUGP1, SUGP2, SUGT1, SULF1, SULF2, SULT1A1, SULT1A2, SULT1B1, SULT1C2, SULT1E1, SULT2A1, SULT6B1, SUMF1, SUMF2, SUMO1, SUMO2, SUMO3,
SUN1, SUN2, SUN3, SUOX, SUPT16H, SUPT20H, SUPT3H, SUPT4H1, SUPT5H, SUPT6H, SUPT7L, SUPV3L1, SURF1, SURF2, SURF4, SURF6, SUSD1, SUSD2, SUSD3, SUSD4, SUSD5, SUSD6, SUV39H1, SUV39H2, SUZ12,
SV2B, SV2C, SVBP, SVIL, SVIP, SVOP, SWAP70, SWI5, SWSAP1, SWT1, SYAP1, SYBU, SYCE1, SYCE1L, SYCE2, SYCE3, SYCP2, SYCP3, SYDE1, SYDE2, SYF2, SYK, SYMPK, SYN1, SYN2,
SYN3, SYNCRIP, SYNDIG1L, SYNE1, SYNE4, SYNGAP1, SYNGR1, SYNGR2, SYNGR3, SYNGR4, SYNJ1, SYNJ2, SYNJ2BP, SYNJ2BP-COX16, SYNPO, SYNRG, SYP, SYPL1, SYS1, SYS1-DBNDD2, SYT10, SYT12, SYT14, SYT16, SYT17,
SYT3, SYT4, SYT5, SYT6, SYT7, SYT8, SYTL1, SYTL2, SYTL3, SYVN1, SZRD1, SZT2, TAB1, TAB2, TAB3, TACC1, TACC2, TACC3, TACO1, TACR1, TADA1, TADA2B, TADA3, TAF1, TAF10,
TAF11, TAF12, TAF13, TAF15, TAF1A, TAF1B, TAF1C, TAF1D, TAF2, TAF3, TAF4, TAF4B, TAF5, TAF5L, TAF6, TAF6L, TAF7, TAF8, TAF9, TAF9B, TAFA2, TAFA3, TAFA4, TAFA5, TAFAZZIN,
TAGAP, TAGLN2, TAL1, TALDO1, TAMALIN, TAMM41, TANGO2, TANGO6, TANK, TAOK1, TAOK2, TAOK3, TAP1, TAP2, TAPBP, TAPBPL, TAPT1, TARBP1, TARBP2, TARDBP, TARS1, TARS2, TARS3, TAS1R1, TAS2R14,
TAS2R19, TASOR, TASOR2, TASP1, TATDN1, TATDN2, TATDN3, TAX1BP1, TAX1BP3, TBATA, TBC1D1, TBC1D10A, TBC1D10B, TBC1D10C, TBC1D12, TBC1D13, TBC1D14, TBC1D15, TBC1D16, TBC1D17, TBC1D19, TBC1D2, TBC1D20, TBC1D22A, TBC1D22B,
TBC1D23, TBC1D24, TBC1D25, TBC1D28, TBC1D2B, TBC1D30, TBC1D31, TBC1D32, TBC1D4, TBC1D5, TBC1D7, TBC1D8, TBC1D8B, TBC1D9, TBC1D9B, TBCA, TBCB, TBCC, TBCCD1, TBCD, TBCE, TBCEL, TBCK, TBK1, TBKBP1,
TBL1X, TBL1XR1, TBL2, TBL3, TBP, TBPL1, TBR1, TBX1, TBX10, TBX15, TBX18, TBX2, TBX21, TBX3, TBX4, TBX5, TBX6, TBXA2R, TBXAS1, TC2N, TCAF1, TCAF2C, TCAIM, TCAP, TCEA1,
TCEA2, TCEA3, TCEAL8, TCEANC, TCEANC2, TCERG1, TCERG1L, TCF12, TCF19, TCF25, TCF3, TCF4, TCF7, TCF7L1, TCF7L2, TCFL5, TCHP, TCIRG1, TCL1A, TCN2, TCOF1, TCP1, TCP11, TCP11L1, TCP11L2,
TCTA, TCTN1, TCTN3, TDG, TDP1, TDP2, TDRD1, TDRD10, TDRD12, TDRD3, TDRD5, TDRD7, TDRKH, TDRP, TEAD1, TEAD2, TEAD3, TEAD4, TEC, TECPR1, TECPR2, TECR, TEDC1, TEDC2, TEF,
TEFM, TELO2, TEN1, TENT2, TENT4A, TENT4B, TENT5A, TENT5B, TENT5C, TEP1, TEPSIN, TERB1, TERF1, TERF2, TERF2IP, TERT, TES, TESC, TESK1, TESK2, TESMIN, TESPA1, TET1, TET2, TET3,
TEX10, TEX14, TEX15, TEX19, TEX2, TEX22, TEX26, TEX261, TEX264, TEX28, TEX30, TEX36, TEX38, TEX48, TEX56P, TEX9, TF, TFAM, TFAP2A, TFAP2B, TFAP2C, TFAP4, TFB1M, TFB2M, TFCP2,
TFCP2L1, TFDP1, TFDP2, TFE3, TFEB, TFF1, TFG, TFIP11, TFPI, TFPI2, TFPT, TFR2, TFRC, TG, TGDS, TGFA, TGFB1, TGFB1I1, TGFB2, TGFB3, TGFBI, TGFBR1, TGFBR2, TGFBR3, TGFBR3L,
TGFBRAP1, TGIF1, TGIF2, TGIF2-RAB5IF, TGM1, TGM2, TGM5, TGM6, TGOLN2, TGS1, TH, THADA, THAP1, THAP10, THAP11, THAP12, THAP2, THAP3, THAP4, THAP5, THAP6, THAP7, THAP8, THAP9, THBD,
THBS1, THBS2, THBS3, THEM4, THEM6, THEMIS2, THNSL1, THOC1, THOC2, THOC3, THOC5, THOC6, THOC7, THOP1, THPO, THRA, THRAP3, THRB, THSD4, THSD7A, THTPA, THUMPD1, THUMPD2, THUMPD3, THYN1,
TIA1, TIAL1, TIAM2, TICAM1, TICAM2, TICRR, TIE1, TIFA, TIGAR, TIGD1, TIGD2, TIGD3, TIGD4, TIGD5, TIGD6, TIGD7, TIGIT, TIMCC, TIMELESS, TIMM10, TIMM10B, TIMM13, TIMM17A, TIMM17B, TIMM21,
TIMM22, TIMM23, TIMM23B, TIMM29, TIMM44, TIMM50, TIMM8A, TIMM8B, TIMMDC1, TIMP1, TIMP2, TINAGL1, TINCR, TINF2, TIPARP, TIPE1, TIPE2, TIPIN, TIPRL, TIRAP, TJAP1, TJP1, TJP2, TJP3, TK1,
TK2, TKFC, TKT, TLCD1, TLCD2, TLCD3A, TLCD3B, TLCD5, TLDC2, TLE1, TLE2, TLE3, TLE4, TLE5, TLE6, TLK1, TLK2, TLL2, TLN1, TLN2, TLNRD1, TLR2, TLR5, TLR9, TLX1,
TLX2, TLX3, TM2D1, TM2D2, TM2D3, TM4SF1, TM4SF19, TM4SF4, TM4SF5, TM6SF1, TM7SF2, TM7SF3, TM9SF1, TM9SF2, TM9SF3, TM9SF4, TMA16, TMA7, TMBIM1, TMBIM4, TMBIM6, TMC4, TMC5, TMC6, TMC7,
TMC8, TMCC1, TMCC2, TMCC3, TMCO1, TMCO4, TMCO6, TMED1, TMED10, TMED2, TMED3, TMED4, TMED5, TMED7, TMED8, TMED9, TMEM101, TMEM102, TMEM105, TMEM106A, TMEM106B, TMEM106C, TMEM107, TMEM108, TMEM109,
TMEM11, TMEM115, TMEM116, TMEM117, TMEM120A, TMEM120B, TMEM121, TMEM121B, TMEM123, TMEM126A, TMEM126B, TMEM127, TMEM128, TMEM129, TMEM130, TMEM131, TMEM131L, TMEM132A, TMEM132B, TMEM132D, TMEM132E, TMEM134, TMEM135, TMEM138, TMEM140,
TMEM141, TMEM143, TMEM144, TMEM145, TMEM147, TMEM14A, TMEM14B, TMEM14C, TMEM150A, TMEM150B, TMEM154, TMEM158, TMEM160, TMEM161A, TMEM161B, TMEM163, TMEM164, TMEM165, TMEM167A, TMEM167B, TMEM168, TMEM169, TMEM17, TMEM170A, TMEM170B,
TMEM171, TMEM175, TMEM176A, TMEM176B, TMEM177, TMEM178B, TMEM179, TMEM179B, TMEM18, TMEM181, TMEM182, TMEM183A, TMEM184A, TMEM184B, TMEM185A, TMEM185B, TMEM186, TMEM187, TMEM191C, TMEM192, TMEM198, TMEM200A, TMEM200B, TMEM201, TMEM203,
TMEM205, TMEM208, TMEM209, TMEM210, TMEM212, TMEM214, TMEM215, TMEM216, TMEM217, TMEM218, TMEM219, TMEM220, TMEM221, TMEM222, TMEM223, TMEM225B, TMEM229B, TMEM230, TMEM231, TMEM232, TMEM234, TMEM237, TMEM238, TMEM242, TMEM243,
TMEM245, TMEM247, TMEM248, TMEM25, TMEM250, TMEM253, TMEM254, TMEM255A, TMEM255B, TMEM256, TMEM256-PLSCR3, TMEM258, TMEM259, TMEM260, TMEM263, TMEM266, TMEM267, TMEM268, TMEM273, TMEM33, TMEM35B, TMEM37, TMEM38A, TMEM38B, TMEM39A,
TMEM39B, TMEM41A, TMEM41B, TMEM42, TMEM43, TMEM44, TMEM45A, TMEM45B, TMEM50A, TMEM50B, TMEM51, TMEM52, TMEM53, TMEM54, TMEM59, TMEM59L, TMEM60, TMEM62, TMEM63A, TMEM63B, TMEM63C, TMEM64, TMEM65, TMEM67, TMEM68,
TMEM69, TMEM70, TMEM71, TMEM72, TMEM74B, TMEM79, TMEM80, TMEM82, TMEM86A, TMEM86B, TMEM87A, TMEM87B, TMEM89, TMEM8B, TMEM9, TMEM91, TMEM92, TMEM94, TMEM95, TMEM97, TMEM98, TMEM9B, TMF1, TMIGD3, TMLHE,
TMOD1, TMOD2, TMOD3, TMPO, TMPPE, TMPRSS13, TMPRSS2, TMPRSS3, TMPRSS4, TMPRSS5, TMPRSS6, TMPRSS7, TMPRSS9, TMSB10, TMSB15A, TMSB15B, TMSB4X, TMT1A, TMT1B, TMTC1, TMTC2, TMTC3, TMTC4, TMUB1, TMUB2,
TMX1, TMX2, TMX3, TMX4, TNF, TNFAIP1, TNFAIP2, TNFAIP3, TNFAIP8, TNFRSF10A, TNFRSF10B, TNFRSF10C, TNFRSF10D, TNFRSF11A, TNFRSF11B, TNFRSF12A, TNFRSF14, TNFRSF18, TNFRSF19, TNFRSF1A, TNFRSF1B, TNFRSF21, TNFRSF4, TNFRSF8, TNFRSF9,
TNFSF10, TNFSF11, TNFSF12, TNFSF13, TNFSF13B, TNFSF14, TNFSF4, TNFSF9, TNIK, TNIP1, TNIP2, TNK1, TNK2, TNKS, TNKS2, TNNC1, TNNC2, TNNI1, TNNI2, TNNI3, TNNI3K, TNNT1, TNNT3, TNPO1, TNPO2,
TNPO3, TNRC18, TNRC6A, TNRC6B, TNRC6C, TNS1, TNS2, TNS3, TNS4, TOB1, TOB2, TOE1, TOGARAM1, TOGARAM2, TOLLIP, TOM1, TOM1L1, TOM1L2, TOMM20, TOMM20L, TOMM22, TOMM34, TOMM40, TOMM40L, TOMM5,
TOMM6, TOMM7, TOMM70, TONSL, TOP1, TOP1MT, TOP2A, TOP2B, TOP3A, TOP3B, TOP6BL, TOPBP1, TOPORS, TOR1A, TOR1AIP1, TOR1AIP2, TOR1B, TOR2A, TOR3A, TOR4A, TOX, TOX2, TOX3, TOX4, TP53,
TP53BP1, TP53BP2, TP53I11, TP53I13, TP53I3, TP53INP1, TP53INP2, TP53RK, TP73, TPBG, TPBGL, TPCN1, TPCN2, TPD52, TPD52L1, TPD52L2, TPGS1, TPGS2, TPH2, TPI1, TPK1, TPM1, TPM2, TPM3, TPM4,
TPMT, TPO, TPP1, TPP2, TPPP, TPPP2, TPPP3, TPR, TPRA1, TPRG1, TPRG1L, TPRKB, TPRN, TPSAB1, TPSB2, TPSD1, TPST1, TPST2, TPT1, TPX2, TRA2A, TRA2B, TRABD, TRABD2A, TRABD2B,
TRADD, TRAF1, TRAF2, TRAF3, TRAF3IP3, TRAF4, TRAF6, TRAF7, TRAFD1, TRAIP, TRAJ7, TRAK1, TRAK2, TRAM1, TRAM2, TRAP1, TRAPPC1, TRAPPC10, TRAPPC11, TRAPPC12, TRAPPC13, TRAPPC14, TRAPPC2, TRAPPC2B, TRAPPC2L,
TRAPPC3, TRAPPC4, TRAPPC5, TRAPPC6A, TRAPPC6B, TRAPPC8, TRAPPC9, TRAV6, TRBJ2-3, TRBJ2-4, TRBJ2-5, TRBJ2-6, TRBJ2-7, TRBV11-3, TRBV13, TRBV27, TRBV7-2, TRBV7-3, TRDMT1, TREH, TREM1, TREML2, TRERF1, TREX1, TREX2,
TRGJP, TRGV1, TRGV3, TRGV4, TRGV5, TRH, TRHDE, TRIAP1, TRIB1, TRIB2, TRIB3, TRIM11, TRIM13, TRIM14, TRIM15, TRIM17, TRIM2, TRIM21, TRIM22, TRIM23, TRIM24, TRIM25, TRIM26, TRIM27, TRIM28,
TRIM29, TRIM3, TRIM31, TRIM32, TRIM33, TRIM34, TRIM35, TRIM36, TRIM37, TRIM38, TRIM39, TRIM4, TRIM40, TRIM41, TRIM44, TRIM45, TRIM46, TRIM47, TRIM50, TRIM52, TRIM56, TRIM58, TRIM59, TRIM62, TRIM65,
TRIM66, TRIM67, TRIM68, TRIM69, TRIM7, TRIM71, TRIM74, TRIM8, TRIM9, TRIML2, TRIO, TRIOBP, TRIP10, TRIP11, TRIP12, TRIP13, TRIP4, TRIP6, TRIQK, TRIR, TRIT1, TRMO, TRMT1, TRMT10A, TRMT10B,
TRMT10C, TRMT11, TRMT112, TRMT13, TRMT1L, TRMT2A, TRMT2B, TRMT44, TRMT5, TRMT6, TRMT61A, TRMT61B, TRMU, TRNAU1AP, TRNP1, TRNT1, TROAP, TRPA1, TRPC1, TRPC4AP, TRPC7, TRPM1, TRPM2, TRPM4, TRPM7,
TRPT1, TRPV2, TRPV3, TRRAP, TRUB1, TRUB2, TSACC, TSC1, TSC2, TSC22D1, TSC22D2, TSC22D3, TSC22D4, TSEN15, TSEN2, TSEN34, TSEN54, TSFM, TSG101, TSGA10, TSGA10IP, TSHR, TSHZ1, TSHZ3, TSKU,
TSLIG1, TSLIG2, TSLIG3A, TSLIG3B, TSLIG3C, TSLP, TSN, TSNARE1, TSNAX, TSNAX-DISC1, TSNAXIP1, TSPAN1, TSPAN10, TSPAN11, TSPAN12, TSPAN13, TSPAN14, TSPAN16, TSPAN17, TSPAN2, TSPAN3, TSPAN31, TSPAN32, TSPAN33, TSPAN4,
TSPAN5, TSPAN7, TSPAN8, TSPAN9, TSPO, TSPOAP1, TSPYL1, TSPYL2, TSPYL4, TSPYL5, TSR1, TSR2, TSR3, TSSC4, TSSK3, TSSK6, TST, TSTD1, TSTD2, TSTD3P, TTBK1, TTBK2, TTC1, TTC12, TTC13,
TTC14, TTC16, TTC17, TTC19, TTC21A, TTC21B, TTC23, TTC23L, TTC27, TTC28, TTC29, TTC3, TTC31, TTC32, TTC33, TTC34, TTC38, TTC39A, TTC39B, TTC39C, TTC4, TTC5, TTC7A, TTC7B, TTC8,
TTC9, TTC9C, TTF1, TTF2, TTI1, TTI2, TTK, TTL, TTLL1, TTLL10, TTLL11, TTLL12, TTLL13, TTLL3, TTLL4, TTLL5, TTLL6, TTLL8, TTLL9, TTPAL, TTR, TTYH1, TTYH2, TTYH3, TUBA1A,
TUBA1B, TUBA1C, TUBA3D, TUBA4A, TUBA4B, TUBA8, TUBB, TUBB2A, TUBB2B, TUBB3, TUBB4A, TUBB4B, TUBD1, TUBE1, TUBG1, TUBG2, TUBGCP2, TUBGCP3, TUBGCP4, TUBGCP5, TUBGCP6, TUFM, TUFT1, TULP1, TULP3,
TULP4, TUNAR, TUSC2, TUT1, TUT4, TUT7, TVP23B, TVP23C, TWF1, TWF2, TWIST2, TWNK, TWSG1, TXK, TXLNA, TXLNB, TXLNG, TXN, TXN2, TXNDC11, TXNDC12, TXNDC15, TXNDC16, TXNDC17, TXNDC5,
TXNDC9, TXNIP, TXNL1, TXNL4A, TXNL4B, TXNRD1, TXNRD2, TXNRD3, TYK2, TYMP, TYMS, TYRO3, TYROBP, TYSND1, TYW1, TYW1B, TYW3, TYW5, TZMP1, U2AF1, U2AF1L4, U2AF2, U2SURP, UACA, UAP1,
UAP1L1, UBA1, UBA2, UBA3, UBA5, UBA52, UBA6, UBA7, UBAC1, UBAC2, UBALD1, UBALD2, UBAP1, UBAP2, UBAP2L, UBASH3A, UBASH3B, UBB, UBC, UBE2A, UBE2B, UBE2C, UBE2D1, UBE2D2, UBE2D3,
UBE2D4, UBE2E1, UBE2E2, UBE2E3, UBE2F, UBE2F-SCLY, UBE2G1, UBE2G2, UBE2H, UBE2I, UBE2J1, UBE2J2, UBE2K, UBE2L3, UBE2L5, UBE2L6, UBE2M, UBE2N, UBE2O, UBE2Q1, UBE2Q2, UBE2Q2P16, UBE2R2, UBE2S, UBE2T,
UBE2V1, UBE2V2, UBE2W, UBE2Z, UBE3A, UBE3B, UBE3C, UBE3D, UBE4A, UBE4B, UBFD1, UBIAD1, UBL3, UBL4A, UBL5, UBL7, UBN1, UBN2, UBOX5, UBP1, UBQLN1, UBQLN2, UBQLN4, UBR1, UBR2,
UBR3, UBR4, UBR5, UBR7, UBTD1, UBTD2, UBTF, UBXN1, UBXN10, UBXN11, UBXN2A, UBXN2B, UBXN4, UBXN6, UBXN7, UBXN8, UCHL3, UCHL5, UCK1, UCK2, UCKL1, UCN2, UCP2, UEVLD, UFD1,
UFL1, UFM1, UFSP1, UFSP2, UGCG, UGDH, UGGT1, UGGT2, UGP2, UGT1A1, UGT1A10, UGT2A3, UGT2B4, UGT2B7, UGT3A2, UHMK1, UHRF1, UHRF2, UIMC1, ULBP1, ULBP2, ULBP3, ULK1, ULK2, ULK3,
ULK4, UMAD1, UMODL1, UMPS, UNC119, UNC119B, UNC13A, UNC13B, UNC13D, UNC45A, UNC50, UNC5A, UNC5C, UNC5CL, UNC5D, UNC79, UNC80, UNC93A, UNC93B1, UNG, UNK, UNKL, UPB1, UPF1, UPF2,
UPF3A, UPF3B, UPK1A, UPK2, UPK3A, UPK3B, UPK3BL1, UPP1, UPP2, UPRT, UQCC1, UQCC2, UQCC3, UQCC4, UQCC5, UQCC6, UQCR10, UQCR11, UQCRB, UQCRC1, UQCRC2, UQCRH, UQCRQ, URB1, URB2,
URGCP, URGCP-MRPS24, URI1, URM1, UROC1, UROD, UROS, USB1, USE1, USF1, USF2, USF3, USH1C, USH1G, USHBP1, USO1, USP1, USP10, USP11, USP12, USP13, USP14, USP15, USP16, USP18,
USP19, USP2, USP20, USP21, USP22, USP24, USP25, USP27X, USP28, USP29, USP3, USP30, USP31, USP32, USP33, USP34, USP35, USP36, USP37, USP38, USP39, USP4, USP40, USP42, USP43,
USP44, USP45, USP46, USP47, USP48, USP49, USP5, USP50, USP51, USP53, USP54, USP6NL, USP7, USP8, USP9X, USP9Y, USPL1, UST, UTP11, UTP14A, UTP15, UTP18, UTP20, UTP23, UTP25,
UTP3, UTP4, UTP6, UTRN, UTS2B, UVRAG, UVSSA, UXS1, VAC14, VAMP1, VAMP2, VAMP3, VAMP4, VAMP5, VAMP7, VAMP8, VANGL1, VANGL2, VAPA, VAPB, VARS1, VARS2, VASH1, VASH2, VASN,
VASP, VAT1, VAV1, VAV2, VAV3, VAX2, VBP1, VCAN, VCF1, VCF2, VCL, VCP, VCPIP1, VCPKMT, VDAC1, VDAC2, VDAC3, VDR, VEGFA, VEGFB, VEGFD, VENTX, VEPH1, VEZF1, VEZT,
VGF, VGLL3, VGLL4, VHL, VIL1, VILL, VIM, VIP, VIPAS39, VIPR1, VIPR2, VIRMA, VKORC1, VKORC1L1, VLDLR, VMA12, VMA21, VMA22, VMAC, VMO1, VMP1, VNN2, VNN3P, VOPP1, VPS11,
VPS13A, VPS13B, VPS13C, VPS13D, VPS16, VPS18, VPS25, VPS26A, VPS26B, VPS26C, VPS28, VPS29, VPS33A, VPS33B, VPS35, VPS35L, VPS36, VPS37A, VPS37B, VPS37C, VPS37D, VPS39, VPS41, VPS45, VPS4A,
VPS4B, VPS50, VPS51, VPS52, VPS53, VPS54, VPS72, VPS8, VPS9D1, VRK1, VRK2, VRK3, VRTN, VSIG10, VSIG10L, VSIG2, VSIG8, VSIR, VSNL1, VSTM2A, VSX1, VTA1, VTI1A, VTI1B, VTN,
VWA1, VWA2, VWA3B, VWA5A, VWA5B2, VWA7, VWA8, VWC2L, VWCE, WAC, WAPL, WARS1, WARS2, WAS, WASF1, WASF2, WASF3, WASHC2A, WASHC2C, WASHC3, WASHC4, WASHC5, WASL, WBP1, WBP11,
WBP1L, WBP2, WBP2NL, WBP4, WDCP, WDFY1, WDFY2, WDFY3, WDFY4, WDHD1, WDPCP, WDR1, WDR11, WDR12, WDR13, WDR18, WDR19, WDR20, WDR24, WDR25, WDR26, WDR27, WDR3, WDR31, WDR33,
WDR35, WDR36, WDR37, WDR38, WDR4, WDR41, WDR43, WDR44, WDR45, WDR45B, WDR46, WDR47, WDR48, WDR5, WDR53, WDR54, WDR55, WDR59, WDR5B, WDR6, WDR62, WDR7, WDR70, WDR73, WDR74,
WDR75, WDR76, WDR77, WDR81, WDR82, WDR83, WDR83OS, WDR86, WDR87, WDR89, WDR90, WDR91, WDR93, WDSUB1, WDTC1, WEE1, WFDC2, WFDC3, WFIKKN1, WHAMM, WHR1, WHRN, WIF1, WIPF1, WIPF2,
WIPF3, WIPI1, WIPI2, WIZ, WNK1, WNK2, WNK4, WNT1, WNT10A, WNT10B, WNT11, WNT2B, WNT3, WNT5B, WNT7B, WNT9B, WRAP53, WRAP73, WRN, WRNIP1, WSB1, WSB2, WSCD1, WSCD2, WT1,
WTAP, WTIP, WWC1, WWC2, WWC3, WWOX, WWP1, WWP2, WWTR1, XAB2, XAF1, XBP1, XDH, XIAP, XK, XKR4, XKR6, XKR7, XKR8, XKR9, XKRX, XPA, XPC, XPNPEP1, XPNPEP3,
XPO1, XPO4, XPO5, XPO6, XPO7, XPOT, XPR1, XRCC1, XRCC2, XRCC3, XRCC4, XRCC5, XRCC6, XRN1, XRN2, XRRA1, XTBD1, XXYLT1, XYLB, XYLT1, XYLT2, YAE1, YAF2, YAP1, YARS1,
YARS2, YBEY, YBX1, YBX2, YDJC, YEATS2, YEATS4, YES1, YIF1A, YIF1B, YIPF1, YIPF2, YIPF3, YIPF4, YIPF5, YIPF6, YIPF7, YJEFN3, YJU2, YJU2B, YKT6, YLPM1, YME1L1, YOD1, YPEL1,
YPEL2, YPEL3, YPEL5, YRDC, YTHDC1, YTHDC2, YTHDF1, YTHDF2, YTHDF3, YWHAB, YWHAE, YWHAG, YWHAH, YWHAQ, YWHAZ, YY1, YY1AP1, ZAP70, ZAR1L, ZBBX, ZBED1, ZBED11, ZBED3, ZBED4, ZBED5,
ZBED6, ZBED8, ZBED8L, ZBP1, ZBTB1, ZBTB10, ZBTB11, ZBTB12, ZBTB14, ZBTB16, ZBTB17, ZBTB18, ZBTB2, ZBTB20, ZBTB21, ZBTB22, ZBTB24, ZBTB25, ZBTB26, ZBTB3, ZBTB32, ZBTB33, ZBTB34, ZBTB35, ZBTB37,
ZBTB38, ZBTB39, ZBTB4, ZBTB40, ZBTB41, ZBTB42, ZBTB43, ZBTB44, ZBTB45, ZBTB46, ZBTB47, ZBTB48, ZBTB49, ZBTB5, ZBTB7A, ZBTB7B, ZBTB7C, ZBTB8A, ZBTB8B, ZBTB9, ZC2HC1A, ZC2HC1C, ZC3H10, ZC3H11A, ZC3H11D,
ZC3H12A, ZC3H12C, ZC3H12D, ZC3H13, ZC3H14, ZC3H15, ZC3H18, ZC3H3, ZC3H4, ZC3H6, ZC3H7A, ZC3H7B, ZC3H8, ZC3HAV1, ZC3HC1, ZCCHC10, ZCCHC14, ZCCHC17, ZCCHC18, ZCCHC2, ZCCHC24, ZCCHC4, ZCCHC7, ZCCHC8, ZCCHC9,
ZCRB1, ZCWPW1, ZCWPW2, ZDHHC1, ZDHHC11, ZDHHC12, ZDHHC13, ZDHHC14, ZDHHC16, ZDHHC17, ZDHHC18, ZDHHC2, ZDHHC20, ZDHHC21, ZDHHC22, ZDHHC23, ZDHHC24, ZDHHC3, ZDHHC4, ZDHHC5, ZDHHC6, ZDHHC7, ZDHHC8, ZDHHC9, ZEB2,
ZER1, ZFAND1, ZFAND2A, ZFAND2B, ZFAND3, ZFAND4, ZFAND5, ZFAND6, ZFAT, ZFC3H1, ZFHX2, ZFHX3, ZFP1, ZFP14, ZFP2, ZFP30, ZFP36, ZFP36L1, ZFP36L2, ZFP41, ZFP57, ZFP62, ZFP64, ZFP69, ZFP69B,
ZFP82, ZFP90, ZFP91, ZFP91-CNTF, ZFPL1, ZFPM1, ZFR, ZFR2, ZFTA, ZFTRAF1, ZFX, ZFYVE1, ZFYVE16, ZFYVE19, ZFYVE21, ZFYVE26, ZFYVE27, ZFYVE28, ZFYVE9, ZG16B, ZGLP1, ZGPAT, ZGRF1, ZHX1, ZHX1-C8orf76,
ZHX2, ZHX3, ZIC1, ZIC2, ZIC4, ZKSCAN1, ZKSCAN2, ZKSCAN3, ZKSCAN4, ZKSCAN5, ZKSCAN8, ZMAT1, ZMAT2, ZMAT3, ZMAT5, ZMIZ1, ZMIZ2, ZMPSTE24, ZMYM1, ZMYM2, ZMYM3, ZMYM4, ZMYM5, ZMYM6, ZMYND11,
ZMYND12, ZMYND15, ZMYND19, ZMYND8, ZNF10, ZNF100, ZNF101, ZNF106, ZNF114, ZNF117, ZNF12, ZNF121, ZNF124, ZNF133, ZNF134, ZNF136, ZNF138, ZNF140, ZNF141, ZNF142, ZNF143, ZNF146, ZNF148, ZNF155, ZNF16,
ZNF160, ZNF165, ZNF169, ZNF17, ZNF174, ZNF177, ZNF18, ZNF180, ZNF181, ZNF182, ZNF184, ZNF185, ZNF189, ZNF19, ZNF195, ZNF197, ZNF20, ZNF200, ZNF202, ZNF205, ZNF207, ZNF211, ZNF212, ZNF213, ZNF217,
ZNF219, ZNF22, ZNF224, ZNF225, ZNF227, ZNF23, ZNF230, ZNF232, ZNF235, ZNF236, ZNF239, ZNF24, ZNF248, ZNF25, ZNF250, ZNF251, ZNF26, ZNF260, ZNF263, ZNF266, ZNF267, ZNF268, ZNF273, ZNF274, ZNF275,
ZNF276, ZNF277, ZNF28, ZNF280B, ZNF280C, ZNF280D, ZNF281, ZNF282, ZNF285, ZNF292, ZNF296, ZNF3, ZNF302, ZNF311, ZNF316, ZNF317, ZNF318, ZNF319, ZNF32, ZNF320, ZNF321P, ZNF322, ZNF324, ZNF324B, ZNF326,
ZNF331, ZNF333, ZNF335, ZNF337, ZNF33B, ZNF34, ZNF341, ZNF343, ZNF345, ZNF346, ZNF350, ZNF354A, ZNF354B, ZNF354C, ZNF362, ZNF367, ZNF37A, ZNF383, ZNF384, ZNF385A, ZNF385C, ZNF391, ZNF394, ZNF395, ZNF396,
ZNF397, ZNF398, ZNF407, ZNF408, ZNF41, ZNF410, ZNF414, ZNF415, ZNF416, ZNF417, ZNF419, ZNF420, ZNF423, ZNF425, ZNF428, ZNF430, ZNF431, ZNF432, ZNF433, ZNF436, ZNF438, ZNF44, ZNF440, ZNF443, ZNF444,
ZNF445, ZNF446, ZNF449, ZNF45, ZNF451, ZNF460, ZNF461, ZNF468, ZNF470, ZNF471, ZNF473, ZNF48, ZNF480, ZNF484, ZNF486, ZNF487, ZNF488, ZNF490, ZNF491, ZNF492, ZNF493, ZNF496, ZNF497, ZNF500, ZNF501,
ZNF503, ZNF506, ZNF507, ZNF510, ZNF511, ZNF511-PRAP1, ZNF512, ZNF512B, ZNF513, ZNF514, ZNF516, ZNF517, ZNF518A, ZNF519, ZNF521, ZNF524, ZNF526, ZNF527, ZNF528, ZNF529, ZNF530, ZNF532, ZNF536, ZNF540, ZNF541,
ZNF543, ZNF544, ZNF546, ZNF547, ZNF549, ZNF550, ZNF551, ZNF552, ZNF554, ZNF555, ZNF556, ZNF557, ZNF558, ZNF559, ZNF561, ZNF562, ZNF563, ZNF564, ZNF565, ZNF566, ZNF567, ZNF569, ZNF57, ZNF570, ZNF572,
ZNF573, ZNF574, ZNF575, ZNF576, ZNF577, ZNF579, ZNF580, ZNF581, ZNF582, ZNF583, ZNF584, ZNF585B, ZNF586, ZNF587B, ZNF589, ZNF592, ZNF593, ZNF596, ZNF597, ZNF598, ZNF599, ZNF600, ZNF605, ZNF606, ZNF607,
ZNF608, ZNF609, ZNF611, ZNF614, ZNF615, ZNF616, ZNF619, ZNF620, ZNF621, ZNF622, ZNF623, ZNF625, ZNF625-ZNF20, ZNF626, ZNF627, ZNF628, ZNF629, ZNF638, ZNF639, ZNF641, ZNF644, ZNF646, ZNF649, ZNF652, ZNF653,
ZNF654, ZNF655, ZNF660, ZNF664, ZNF668, ZNF669, ZNF670, ZNF670-ZNF695, ZNF671, ZNF672, ZNF674, ZNF675, ZNF677, ZNF683, ZNF687, ZNF688, ZNF689, ZNF69, ZNF691, ZNF692, ZNF695, ZNF696, ZNF697, ZNF699, ZNF7,
ZNF70, ZNF700, ZNF701, ZNF703, ZNF706, ZNF707, ZNF708, ZNF709, ZNF71, ZNF710, ZNF713, ZNF714, ZNF717, ZNF718, ZNF721, ZNF724, ZNF730, ZNF732, ZNF736, ZNF74, ZNF740, ZNF746, ZNF747, ZNF749, ZNF750,
ZNF75A, ZNF75D, ZNF76, ZNF761, ZNF764, ZNF765, ZNF766, ZNF768, ZNF77, ZNF770, ZNF771, ZNF773, ZNF774, ZNF775, ZNF778, ZNF780A, ZNF780B, ZNF781, ZNF782, ZNF783, ZNF784, ZNF785, ZNF786, ZNF787, ZNF788P,
ZNF789, ZNF79, ZNF790, ZNF791, ZNF792, ZNF793, ZNF799, ZNF8, ZNF800, ZNF805, ZNF808, ZNF816, ZNF821, ZNF823, ZNF827, ZNF83, ZNF830, ZNF835, ZNF837, ZNF839, ZNF84, ZNF841, ZNF843, ZNF844, ZNF845,
ZNF846, ZNF850, ZNF852, ZNF862, ZNF865, ZNF875, ZNF878, ZNF879, ZNF888, ZNF891, ZNF92, ZNFX1, ZNG1B, ZNG1C, ZNG1E, ZNG1F, ZNHIT1, ZNHIT2, ZNHIT3, ZNHIT6, ZNRD2, ZNRF1, ZNRF2, ZNRF3, ZP1,
ZP3, ZPR1, ZRANB3, ZRSR2, ZSCAN10, ZSCAN12, ZSCAN16, ZSCAN18, ZSCAN2, ZSCAN20, ZSCAN21, ZSCAN22, ZSCAN25, ZSCAN26, ZSCAN29, ZSCAN30, ZSCAN31, ZSCAN32, ZSCAN5A, ZSCAN9, ZSWIM1, ZSWIM3, ZSWIM4, ZSWIM5, ZSWIM6,
ZSWIM7, ZSWIM8, ZSWIM9, ZUP1, ZW10, ZWILCH, ZWINT, ZXDC, ZYG11B, ZYX, ZZEF1, ZZZ3
